# regulation of p38mapk cascade

Organism: Homo sapiens
Source: Harmonizome dataset GO Biological Process Annotations 2015
Set type: biological process

Any process that modulates the frequency, rate or extent of p38MAPK cascade. (Gene Ontology, GO_1900744)

Genes (13):
BMP2, CAV3, DAB2IP, GADD45A, GADD45B, GADD45G, MAP3K3, MAP3K4, PER1, SASH1, ULK4, VEGFA, XDH

Link: http://amigo.geneontology.org/amigo/term/GO:1900744
